regulation of attachment of mitotic spindle microtubules to kinetochore
Macaca mulatta, Gene Ontology annotations

Any process that modulates the frequency, rate or extent of attachment of spindle microtubules to kinetochore involved in mitotic sister chromatid segregation.

Identifier: GO:1902423
Synonyms: regulation of attachment of spindle microtubules to kinetochore involved in mitosis; regulation of attachment of spindle microtubules to kinetochore involved in mitotic sister chromatid segregation; regulation of attachment of spindle microtubules to mitotic chromosome; regulation of mitotic attachment of spindle microtubules to kinetochore
Parent terms: is a regulation of mitotic sister chromatid segregation; is a regulation of attachment of spindle microtubules to kinetochore; is a regulation of metaphase plate congression
Regulates: regulates attachment of mitotic spindle microtubules to kinetochore
Child terms with annotated genes: positive regulation of attachment of mitotic spindle microtubules to kinetochore (5); regulation of lateral attachment of mitotic spindle microtubules to kinetochore (1)
Aspect: biological process
Evidence codes: IEA electronic annotation

Genes annotated directly (1):
- CDK1 (cyclin dependent kinase 1): involved in, IEA

Further genes annotated to more specific terms (5):
- KAT5 (lysine acetyltransferase 5)
- AURKB (aurora kinase B)
- KAT2B (lysine acetyltransferase 2B)
- HNRNPU (heterogeneous nuclear ribonucleoprotein U)
- BECN1 (beclin 1)
